Organism: Macaca mulatta
Source: Gene Ontology annotations
Aspect: biological process
Evidence codes: IEA electronic annotation

Genes annotated directly (1):
- ABCA12 (ATP binding cassette subfamily A member 12): involved in, IEA

Further genes annotated to more specific terms (3):
ANXA2, LDLRAP1, SCP2

GO term: positive regulation of intracellular lipid transport
Any process that activates or increases the frequency, rate or extent of the directed movement of lipids within cells.
Identifier: GO:0032379
Synonyms: up regulation of intracellular lipid transport; up-regulation of intracellular lipid transport; upregulation of intracellular lipid transport
Parent terms: is a positive regulation of lipid transport; is a regulation of intracellular lipid transport; is a positive regulation of intracellular transport
Regulates: positively regulates intracellular lipid transport
Child terms with annotated genes: positive regulation of intracellular sterol transport (3)
